HP_FOOT_PAIN
Homo sapiens, MSigDB 2026.2.Hs, Human Phenotype Ontology

Foot pain. An unpleasant sensation characterized by physical discomfort (such as pricking, throbbing, or aching) localized to the foot. []

Exact source: HP:0025238

Members (6):
MFN2 COL9A2 KRT14 HSPB8 FLNA KRT5
